18974375-TableS2
Homo sapiens, Harmonizome dataset GeneSigDB Published Gene Signatures

Study: PMID:18974375
Link: http://genesigdb.org/genesigdb/signaturedetail.jsp?signatureId=18974375-TableS2
Set type: PubMedID
Association: gene-PubMedID associations by PubMedID of publication reporting gene signature
Measurement: association by data aggregation

Genes (169):
ADGRG1, AIF1, ANXA1, APBA2, APOC2, AQP9, ARG2, ARL4C, ATXN7L1, AUTS2, BAG3, BCL11B, CACYBP, CCL17, CCL3L1, CCL4, CCL5, CD247, CD28, CD300A, CD3D, CD3G, CD40LG, CD44, CD5,
CD58, CD6, CD69, CD7, CD8A, CD8B, CD96, CFP, CHRNA7, CLEC10A, CLEC2B, CLIC3, CPD, CREM, CRTAM, CST7, CTLA4, CTSW, CXCL3, CXCR3, DUSP10, DUSP2, DUSP4, EBP, F5,
FCGBP, FLT3LG, FOSL2, FYN, GABARAPL1, GADD45G, GAS1, GATA3, GCH1, GK, GNLY, GOLM1, GPR171, GPR183, GZMA, GZMB, GZMH, GZMK, GZMM, HIPK1, HLA-DQA1, HLA-DRB1, HOMER1, HOPX, HOXA1,
HPSE, HTATSF1, ICA1, ICOS, ID2, IFNG, IL12RB2, IL18RAP, IL1R2, IL1RAP, IL2RB, IL32, INHBA, INPP4B, IRS2, ITK, ITM2A, KLRB1, KLRC1, KLRC3, KLRK1, LAT, LIF, MAF, MAP3K8,
MARCO, MFHAS1, MMP1, MT1E, MT1F, MT1G, MT1H, MT1M, MT1X, MT2A, NAMPTP1, NEFH, NIBAN1, NINJ2, NKG7, NLRP3, NPTX2, NR4A3, NRP1, PDE3B, PDE4D, PDE4DIP, PER1, PFKFB3, PGAP1,
PHLDA1, PHLDA2, PIK3C3, PLAUR, PLGRKT, PMEPA1, PPP2R1B, PRF1, PTGER4, PTPRN2, RETREG1, RMND5A, RNF125, RPL31, S100A4, S100B, SATB1, SCML1, SERPINB1, SERPINB3, SERPINH1, SH2D1A, SH2D2A, SIGLEC1, SIRPG,
SLC27A2, SLC2A3, SLC39A6, SMAD7, SOD2, ST8SIA1, TBC1D4, TCF7, TDRD3, TENM4, TLR8, TNIK, TOX, TRAT1, TRAV13-1, TRGC2, TUBB2A, UBASH3A, XCL1
